# HMX2 (H6 family homeobox 2)

Organism: Homo sapiens
Source: ChEA3, ARCHS4 co-expression library
Content: the 300 genes whose expression follows the factor's most closely across public RNA-seq samples

Co-expressed genes (300):
HMX3, FCER2, DUXAP6, AICDA, PIK3R6, TNFRSF8, TNFRSF13B, KRT19P4, ANKRD33B, SEMA7A, GPR55, CD70, GPR15, EBI3, PPP1R27, BUB3, HIC1, GOLGA8N, FNBP1, SPN, IRF4, RPL27, TCF3, IKZF2, PRMT1,
STARP1, MAGEL2, TIFAB, TRAF4, CD22, LMNB1, C20orf204, CD79A, IL21R, PAX5, GOLGA8J, MYO5BP1, FCRLA, U2AF2, AK2, PLPPR3, AGPAT5, CLEC17A, BLK, CD80, POLR3G, TNFSF9, KIFC1, DAZAP1, POLQ,
HNRNPU, TNFRSF17, ZBTB32, MCM4, HNRNPAB, NUP62, GOLGA8M, SERBP1, PITX1, MCM5, THOP1, RCC2, LMNB2, MEF2D, RPS27A, MTA2, UHRF1, AHRR, BAHCC1, LY75, RFTN1, CR2, H2AX, FUS, MYO1G,
PTK2B, FBL, HNRNPL, ARHGAP11A, CDC25A, CHAF1A, POLD1, ANGPTL6, MKNK2, PTMA, H3C12, DDX54, NPM1, HASPIN, RCC1, NKD2, INCENP, CDCA5, RAVER1, POU2AF1, RAN, KDM2B, ILF3, HNRNPD, BARX1,
HMSD, SRSF1, FEN1, PPAN-P2RY11, PARP1, NUP210, CCL22, PAICS, ANP32A, RPS28, RRM2, TRIM28, PGAM1, DHFR, MRPS12, HNRNPM, EEF2, SNRPA, NCAPD2, SRRT, TYMS, MYBL2, OR5C1, PRPF19, DHX37,
HNRNPF, MCM3, CD19, H2AC13, BRI3BP, FAM204CP, TCF19, SSRP1, CDT1, UBTF, TDGP1, SYNCRIP, FBXO46, IRF5, PA2G4, HNRNPUL1, ZWINT, ALYREF, BUB1B, XRCC5, GFI1, KHDRBS1, PPP1R16B, OR2G2, RPS23,
SRSF2, PDLIM1, TRAF1, MYBBP1A, PFAS, P2RY11, ACTB, SAMD10, KPNB1, GCSAM, RPS16, PABPC1, RPL27A, EIF3A, NPM3, ZCCHC3, CSK, USP44, ERH, TUBB, SFPQ, BOP1, HNRNPK, UBE2S, RPL29,
TP53, TMPO, HMMR, SF3A1, LCP1, PDCD11, PSIP1, HNRNPA3, TFDP1, AKT2, PTPN6, TRA2B, EEF1A1, BUB1, ZNF598, NOP14, PSENEN, VARS1, SNX25, TTLL12, SHMT2, CCNA2, BCL2, H2AC18, CLECL1,
LONP1, E2F1, SLAMF1, RPL36A, SF3A2, TFEB, PI4K2B, HNRNPA1, RECQL4, CAD, ZNF318, PES1, HNRNPA0, LARP7, MYB, TACC3, PPP6R1, LIG1, PCNA, SHCBP1, NFKBIE, SEPHS1, SMARCC1, HSPD1, RRP1B,
TERF1, RPL10A, BTK, LAMP5, PABPC4, DDX21, HNRNPA2B1, CARM1, RGS21, CARMIL2, ENTPD1, SYMPK, HLA-DOA, SENP3, KHSRP, L1TD1, KYNUP2, HCFC1, TMEM201, TONSL, PPAN, H3C8, CCNF, RPL4, ELP5,
CCT8, RRS1, LARP1, CHAMP1, FOXD3, TBC1D27P, SLIRP, MOB3A, CHERP, TIFA, NCAPH, PPM1G, RPL7A, KCNA6, H4C9, CDCA8, LRPPRC, CDCA2, HVCN1, DOT1L, RPL12, VASH2, ACTR2, H3C13, MS4A1,
GOLGA2P1, MTHFD2, G3BP1, PKMYT1, SLC16A1, VRTN, TOP1MT, SUPT5H, ATF5, CHCHD10, SNRPF, PHB2, CBX3, RPL26, BTLA, SAE1, H3C3, PLK1, MCOLN2, MSH2, E2F8, WDR5, MTHFD1, CLUH, RPL22
